Organism: Homo sapiens
Source: Harmonizome dataset GO Cellular Component Annotations 2015
Set type: cellular component

Genes (49):
- ABCD1 (ATP binding cassette subfamily D member 1)
- ABCD2 (ATP binding cassette subfamily D member 2)
- ABCD3 (ATP binding cassette subfamily D member 3)
- ABCD4 (ATP binding cassette subfamily D member 4)
- ACBD5 (acyl-CoA binding domain containing 5)
- ACOX1 (acyl-CoA oxidase 1)
- ACSL1 (acyl-CoA synthetase long chain family member 1)
- ACSL3 (acyl-CoA synthetase long chain family member 3)
- ACSL4 (acyl-CoA synthetase long chain family member 4)
- ACSL6 (acyl-CoA synthetase long chain family member 6)
- AGPS (alkylglycerone phosphate synthase)
- ATAD1 (ATPase family AAA domain containing 1)
- CAT (catalase)
- DAO (D-amino acid oxidase)
- DECR2 (2,4-dienoyl-CoA reductase 2)
- DHRS4 (dehydrogenase/reductase 4)
- FAR1 (fatty acyl-CoA reductase 1)
- FAR2 (fatty acyl-CoA reductase 2)
- FNDC5 (fibronectin type III domain containing 5)
- GNPAT (glyceronephosphate O-acyltransferase)
- HMGCR (3-hydroxy-3-methylglutaryl-CoA reductase)
- HSD17B4 (hydroxysteroid 17-beta dehydrogenase 4)
- IMPDH2 (inosine monophosphate dehydrogenase 2)
- MAP2K2 (mitogen-activated protein kinase kinase 2)
- MAVS (mitochondrial antiviral signaling protein)
- MGST1 (microsomal glutathione S-transferase 1)
- MPV17L (MPV17 mitochondrial inner membrane protein like)
- PECR (peroxisomal trans-2-enoyl-CoA reductase)
- PEX1 (peroxisomal biogenesis factor 1)
- PEX11A (peroxisomal biogenesis factor 11 alpha)
- PEX11B (peroxisomal biogenesis factor 11 beta)
- PEX12 (peroxisomal biogenesis factor 12)
- PEX13 (peroxisomal biogenesis factor 13)
- PEX14 (peroxisomal biogenesis factor 14)
- PEX16 (peroxisomal biogenesis factor 16)
- PEX19 (peroxisomal biogenesis factor 19)
- PEX2 (peroxisomal biogenesis factor 2)
- PEX3 (peroxisomal biogenesis factor 3)
- PEX5 (peroxisomal biogenesis factor 5)
- PEX5L (peroxisomal biogenesis factor 5 like)
- PEX6 (peroxisomal biogenesis factor 6)
- PNPLA8 (patatin like domain 8, phospholipase A2)
- PXMP2 (peroxisomal membrane protein 2)
- PXMP4 (peroxisomal membrane protein 4)
- RAB8B (RAB8B, member RAS oncogene family)
- SLC25A17 (solute carrier family 25 member 17)
- SLC27A2 (solute carrier family 27 member 2)
- TMEM35A (transmembrane protein 35A)
- TTC1 (tetratricopeptide repeat domain 1)

Gene list: microbody membrane
The lipid bilayer surrounding a microbody. (Gene Ontology, GO_0031903)
Link: http://amigo.geneontology.org/amigo/term/GO:0031903
